GO term: endoribonuclease complex
Species: Escherichia coli K-12
Database: Gene Ontology annotations
Description: A protein complex which is capable of endoribonuclease activity.
Identifier: GO:1902555
Parent terms: is a endonuclease complex
Child terms with annotated genes: ribonuclease P complex (1)
Aspect: cellular component
Evidence codes: IDA direct assay

Genes annotated directly (1):
- rne (ribonuclease E): part of, IDA PMID:14636052

Further genes annotated to more specific terms (1):
rnpA
